Organism: Homo sapiens
Source: Harmonizome dataset GO Biological Process Annotations 2025
Set type: biological process
Association: gene-biological process associations from curated gene annotations
Measurement: association by literature curation

Genes (9):
- ALDH7A1 (aldehyde dehydrogenase 7 family member A1)
- COMT (catechol-O-methyltransferase)
- PAOX (polyamine oxidase)
- TOMT (transmembrane O-methyltransferase)
- CHDH (choline dehydrogenase)
- SMOX (spermine oxidase)
- DMGDH (dimethylglycine dehydrogenase)
- SLC44A1 (solute carrier family 44 member 1)
- HNMT (histamine N-methyltransferase)

Gene set: biogenic amine catabolic process
Link: http://amigo.geneontology.org/amigo/term/GO:0042402
